Organism: Mus musculus
Source: Enrichr library Allen Brain Atlas
Set type: genes expressed above or below the brain average in a brain structure
Resource: http://www.brain-map.org/

Up-regulated or higher (301):
Crip1, Mboat1, Kcnd3, Vma12, Zfp618, Pax3, Adcy7, Ahnak, Gsta3, Cmklr1, Fermt2, Spats2l, Pax7, Cast, Vwce, Cd3g, Spsb2, Fam184a, Chrna5, Hdac10, Tmc1, Ccdc63, Ttyh2, Ehf, Palmd,
Vill, Mfng, Tubb4a, Frmd4b, Dntt, Cfh, Drd2, Mgp, Insig1, Slc13a1, ZNF395, Mpo, Ttf2, Rtp2, Pdcd1, Nkain3, Lama5, Apoh, Apba1, Maoa, Slc6a4, Tfpi, Chrna1, Rpp30, Igsf10,
Glyctk, Spdef, P2ry10, Angptl3, Shd, Nkain4, Serpine1, Cacna2d2, Lsm5, Efcab5, Ntn1, Plpp2, Slain2, Timcc, Taf4b, Decr1, Lbh, Sc5d, Lclat1, Prr5l, Pms1, Panx1, Llph, Mphosph9, SLCO1B3,
Aldh1a1, Slc17a8, Bud23, Lrrc3b, Fign, Thbs1, Bnc2, Sema3f, Vsx1, Agbl1, Fa2h, Or4b1, Dlk1, Dach2, Ntrk1, En2, Insl6, Isl2, Or51f2, Batf, Kank4, Fchsd1, Sncg, Ptger4, Atm,
Akr1b1, Ankrd34b, Chrna4, Dennd1b, Slc25a13, Bet1l, Slc4a9, Bnip2, Cntnap4, Cpne1, Fmo2, Zdhhc12, Chrna3, Kcns3, Rai14, Scn3a, Cdv3, Spn, Crabp1, Armcx6, Or2b11, Trpc6, Arl10, Tmem132c, Spem1,
Tnni3k, Srfbp1, Teddm1a, C2ORF50, Gch1, Ppl, Gltp, Eddm3b, Wasf3, Dph2, Rbms3, CSHL1, Carmil3, Chrnb3, Gucy2c, Plin3, C2ORF76, Colec12, Klhl1, Kif16b, Tnn, Tspan6, Gabrp, Syde1, Clybl,
S1pr2, Hgd, Dcc, Nupr1, Pxmp4, Vat1, Cmbl, Irx1, C11ORF86, Grb10, Plb1, Pappa, Rnf152, TPD52L3, Col11a1, Cyth4, Slc18a2, Ube3d, Ifrd2, Exd1, Odf4, Tfap2c, Gipc2, Vtn, Slc10a4,
Pate2, Gsdme, Tmprss12, Fgf3, Suv39h2, Mif, Slc1a4, Cdc6, Wdr25, Clu, Dpyd, Gimap6, Ttc23l, Cds2, Tph2, Ddc, Or4q3, Irx2, Atic, Ret, Vmo1, Zbtb41, Mageh1, C15ORF48, Ldoc1,
Sgcd, Slc46a2, Gng11, Fscn3, Ugt1a1, Ghr, Shroom4, C19ORF38, Eml2, Zfp830, Lrrc55, Kcnk5, Zfp14, Pbx3, Amigo3, Iqcj, Crybb2, Foxa1, Slc19a3, Ddx3x, Sdc2, Gfra1, CYP2F1, Lrrc69, Cadps2,
En1, Tgfbr1, Ywhaq, Bbs4, Nup42, Arsk, Eaf1, Anxa1, Gpsm1, Mettl15, Plcxd3, Pax5, Rida, Fkbp11, Awat2, C11ORF49, Vipr2, Prdx2, Rtn4ip1, Tacr3, ACSM2A, Ntf3, Otp, Sv2c, Glb1,
Ntsr1, Gjd3, Dbx1, Sgca, Zdhhc2, Pign, Nenf, Lix1, Icam4, Pcdhga2, Cr2, C12ORF5, Arrdc1, Hpse2, Igfals, Mocs3, Tbc1d8b, Slc6a3, Ctnna1, Golt1a, Slc39a4, Ipo11, Cyb561d2, St6galnac1, Daam2,
Nox3, Il13ra1, Cngb3, Chrm5, Ctps1, Gls, Vash2, Pip, Foxa2, Cnr2, Vac14, Gpr65, Chtf18, MMP23B, Dppa4, Pla1a, Slc6a16, Rraga, P2rx3, Ptpru, Atp6v1g1, Sptlc3, Glra3, Ptger2, L1cam,
Lss

Down-regulated or lower (300):
Abhd2, Abtb1, Acap2, Acap3, Actl7a, Actr8, Adam11, Adamdec1, Adamts18, Adra2b, Amt, Apex2, Ar, Arhgap20, Arid5a, Armc10, Arpc2, Aspm, Asxl3, Atf1, Atg14, Atp10a, Bag4, Bahcc1, Bcorl1,
Bhlhe40, Bicc1, C10ORF128, C12ORF60, C1QTNF9B, C4ORF17, C4ORF47, C6ORF15, C7ORF25, C9ORF114, C9ORF117, C9ORF131, Ca11, Camk1g, Camkk1, Cbr4, Ccdc121, Ccdc180, Ccdc86, Ccr6, Cd72, Cdc26, Cfap52, Clec4a2, Clec4g,
Cnot8, Cntnap3, Col27a1, Col9a2, Cox18, Cpa3, Cpsf4, Cspp1, Ctu1, Cuedc1, Cyb5r2, Dbx2, Dennd1a, Hrh2, Dhx29, Disp3, Dlg5, Dnai3, Dnali1, Dnhd1, Dnmt1, Dpy19l1, Dscam, Dtwd1, Dusp18,
Dusp4, Dusp9, E2f5, Eef2kmt, Efhc1, Egr3, Eomes, Hlf, Exoc3l2, Exoc8, Fam81a, Fibcd1, Fjx1, Fndc3b, Foxf2, Fras1, Gabrg3, Galnt14, Galnt4, Gas2l1, Gemin7, Gins2, Gk, Gkn1, Gm2a,
Gmeb1, Gng10, Golga2, Golga7b, Gon4l, Gpa33, Gpr35, Gprc5a, Grk5, Grm7, Grpr, Gstm2, Gtf2h3, Gtpbp1, Hc, Hebp2, Helz, Hif1an, Hivep2, Hivep3, Hnrnpf, Hpgds, Hsd17b14, Hsf1, Hspa12b,
Id2, Il21r, Inpp4b, Ints11, Iqcg, Irf4, Isg20l2, Islr2, Itga1, Itpa, Ivns1abp, Iyd, Jpt2, Kcng1, KIAA2026, Kif15, Klf9, Klhl21, Klhl3, Knl1, L3mbtl3, Lbr, Lhx6, Limk1, LOC102288414,
Lrfn2, Lrriq1, Ly6g6c, Mageb5, Map3k5, Mapk7, Mdga2, Meig1, Mier2, Mier3, Mindy4, Mixl1, Mlf1, Mov10l1, Mpdz, Mphosph10, Mphosph8, Ms4a2, Msgn1, Msrb3, Mtmr3, Mtnr1b, Myh9, Myo9b, Naa20,
Nab1, Npvf, Npy, Npy2r, Nr3c1, Nrg3, Ntaq1, Nudt22, Numb, Odad2, Orc2, Oxnad1, P2ry6, Pard6b, Pcgf5, Pdcd5, Pdlim5, Per1, Pex11a, Phf6, Pigk, Pik3cb, Pkp2, Pkp3, Plk5,
Polq, Polr2g, Ppdpf, Ppp1r15b, Ppp1r42, Ppp3ca, Ppt1, Prdm10, Prex2, Prickle1, Prkcq, Prrg3, Psmd8, Psors1c2, Ptpn3, Ptprr, Pttg1ip, Qsox2, Rab12, Ralgapb, Rbfox1, Rbm44, Reln, Rexo1, Rfc5,
Rgs4, Rhbdf1, Rhbdl3, Rnf20, Rnft1, Rprm, Rspo3, Rtl5, Runx3, S100a13, Sec24d, Selenon, Sema3c, Sephs2, Sfmbt1, Siral2, Ska1, Ski, Gda, Slc28a1, Slc2a9, Slc33a2, Slc37a1, Lat2, SLCO6A1,
Socs3, Socs6, Spag6, Spock1, Srsf4, Srsf7, Stim2, Tbk1, Tbx10, Tbx4, Tctn2, Tdo2, Tgfb2, Thrb, Tjp1, Tm2d2, Tmem114, Tmem198, Tmem44, Tnfaip8, Tnik, Tomm34, Traip, Trim11, Trim8,
Trip6, Tsen34, Twist1, Ubl4a, Uhrf2, Usp16, Usp2, Usp3, Usp36, Vgll2, Wdr54, Wdr82, Wt1, Yipf3, Zbtb16, Zcchc3, Zdhhc6, Zfp280d, Zfp451, Zfp503, Zfp516, Zmat4, ZNF292, ZNF469, ZNF729

Gene set: superficial mantle of isBM
